SURF1 (Homo sapiens): relations recorded in curated interaction databases

SURF1 interacts with ABCB7 (BioGRID) [PMID 32877691]; ABCC1 (BioGRID) [PMID 22939629]; ABCD3 (BioGRID) [PMID 22939629]; ACAD9 (BioGRID) [PMID 32877691]; ACADVL (IntAct/BioGRID) [PMID 26186194, 28514442, 32877691, 33961781]; ACOT1 (BioGRID) [PMID 32877691]; ACOT2 (BioGRID) [PMID 32877691]; AFG3L2 (BioGRID) [PMID 32877691]; AQP3 (BioGRID) [PMID 33961781]; ATAD3A (BioGRID) [PMID 32877691]; ATAD3B (BioGRID) [PMID 32877691]; ATP5F1B (BioGRID) [PMID 32877691]; ATP5PB (BioGRID) [PMID 32877691]; ATP5PD (BioGRID) [PMID 32877691]; ATP5PF (BioGRID) [PMID 32877691]; ATPAF1 (BioGRID) [PMID 32877691]; CDHR2 (BioGRID) [PMID 33961781]; CHCHD3 (BioGRID) [PMID 32877691]; CHCHD4 (BioGRID) [PMID 22939629]; CHCHD6 (BioGRID) [PMID 32877691]; CKMT1A (BioGRID) [PMID 32877691]; CKMT1B (BioGRID) [PMID 32877691]; CLPB (BioGRID) [PMID 32877691]; CMC1 (IntAct) [PMID 23260140]; COA1 (IntAct) [PMID 23260140].
SURF1 interacts with COA3 (IntAct/BioGRID) [PMID 23260140, 32877691]; COA7 (BioGRID) [PMID 32877691]; COX14 (IntAct) [PMID 23260140]; COX15 (BioGRID) [PMID 22939629, 32877691]; COX4I1 (BioGRID) [PMID 32877691, 33961781]; COX5A (BioGRID) [PMID 32877691]; COX5B (BioGRID) [PMID 32877691]; COX6A1 (BioGRID) [PMID 32877691]; COX6B1 (BioGRID) [PMID 32877691]; COX6C (IntAct/BioGRID) [PMID 23260140, 32877691]; COX7A2 (BioGRID) [PMID 32877691]; COX7C (BioGRID) [PMID 32877691]; CS (BioGRID) [PMID 32877691]; CYC1 (BioGRID) [PMID 22939629]; DAP3 (BioGRID) [PMID 32877691]; DLAT (BioGRID) [PMID 32877691]; DLST (BioGRID) [PMID 32877691]; DNAJA2 (BioGRID) [PMID 32877691]; DNAJC11 (BioGRID) [PMID 32877691]; ECHS1 (BioGRID) [PMID 32877691]; ECSIT (BioGRID) [PMID 32877691]; EDEM2 (IntAct/BioGRID) [PMID 28514442, 33961781]; ELAC2 (BioGRID) [PMID 32877691]; ESR2 (BioGRID) [PMID 29509190]; ETFA (BioGRID) [PMID 32877691].
SURF1 interacts with ETFB (BioGRID) [PMID 32877691]; FKBP4 (BioGRID) [PMID 32877691]; FKBP8 (BioGRID) [PMID 22939629]; FLOT1 (BioGRID) [PMID 32877691]; FLOT2 (BioGRID) [PMID 32877691]; GBP5 (IntAct/BioGRID) [PMID 28514442, 33961781]; GLS (BioGRID) [PMID 32877691]; GPR12 (BioGRID) [PMID 33961781]; GPR182 (BioGRID) [PMID 33961781]; GRSF1 (BioGRID) [PMID 32877691]; GZMH (BioGRID) [PMID 33961781]; HAX1 (BioGRID) [PMID 32877691]; HCST (BioGRID) [PMID 33961781]; HLA-E (BioGRID) [PMID 33961781]; HNRNPH1 (BioGRID) [PMID 26760575]; HSD11B1 (BioGRID) [PMID 33961781]; HYAL1 (BioGRID) [PMID 33961781]; IARS2 (BioGRID) [PMID 32877691]; IFNA5 (IntAct/BioGRID) [PMID 26186194, 28514442, 33961781]; IMMT (BioGRID) [PMID 32877691]; KGD4 (BioGRID) [PMID 32877691]; LACTB (BioGRID) [PMID 32877691]; LARS2 (BioGRID) [PMID 32877691]; LETM1 (BioGRID) [PMID 32877691]; LPCAT2 (BioGRID) [PMID 33961781].
SURF1 interacts with LRPPRC (BioGRID) [PMID 32877691]; MAGEA8 (BioGRID) [PMID 33961781]; MGARP (BioGRID) [PMID 33961781]; MMAB (BioGRID) [PMID 32877691]; MOSPD2 (IntAct) [PMID 29858488]; MOV10 (BioGRID) [PMID 22658674]; MRPL12 (BioGRID) [PMID 32877691]; MRPL20 (BioGRID) [PMID 32877691]; MRPL21 (BioGRID) [PMID 32877691]; MRPL37 (BioGRID) [PMID 32877691]; MRPL39 (BioGRID) [PMID 32877691]; MRPL4 (BioGRID) [PMID 32877691]; MRPL40 (IntAct) [PMID 23260140]; MRPL44 (BioGRID) [PMID 32877691]; MRPL45 (BioGRID) [PMID 32877691]; MRPL46 (IntAct) [PMID 23260140]; MRPL48 (IntAct) [PMID 23260140]; MRPL49 (BioGRID) [PMID 32877691]; MRPL50 (BioGRID) [PMID 32877691]; MRPS14 (BioGRID) [PMID 32877691]; MRPS17 (BioGRID) [PMID 32877691]; MRPS18B (BioGRID) [PMID 32877691]; MRPS2 (BioGRID) [PMID 32877691]; MRPS22 (BioGRID) [PMID 32877691]; MRPS23 (BioGRID) [PMID 32877691].
SURF1 interacts with MRPS24 (BioGRID) [PMID 32877691]; MRPS25 (BioGRID) [PMID 32877691]; MRPS26 (BioGRID) [PMID 32877691]; MRPS27 (BioGRID) [PMID 32877691]; MRPS28 (BioGRID) [PMID 32877691]; MRPS31 (BioGRID) [PMID 32877691]; MRPS34 (BioGRID) [PMID 32877691]; MRPS35 (BioGRID) [PMID 32877691]; MRPS5 (BioGRID) [PMID 32877691]; MRPS6 (BioGRID) [PMID 32877691]; MRPS7 (BioGRID) [PMID 32877691]; MRPS9 (BioGRID) [PMID 32877691]; MT-CO1 (IntAct) [PMID 23260140]; MT-CO2 (BioGRID) [PMID 32877691]; MTIF2 (BioGRID) [PMID 32877691]; MTNAP1 (BioGRID) [PMID 32877691]; MTX1 (BioGRID) [PMID 32877691]; MTX2 (BioGRID) [PMID 32877691]; NDUFA12 (BioGRID) [PMID 22939629, 32877691]; NDUFA2 (BioGRID) [PMID 32877691]; NDUFA5 (BioGRID) [PMID 32877691]; NDUFA6 (BioGRID) [PMID 32877691]; NDUFA7 (BioGRID) [PMID 32877691]; NDUFA8 (BioGRID) [PMID 32877691]; NDUFA9 (BioGRID) [PMID 32877691].
SURF1 interacts with NDUFAF1 (BioGRID) [PMID 32877691]; NDUFAF2 (BioGRID) [PMID 32877691]; NDUFAF3 (BioGRID) [PMID 22939629, 32877691]; NDUFAF4 (BioGRID) [PMID 32877691]; NDUFB10 (BioGRID) [PMID 32877691]; NDUFB8 (BioGRID) [PMID 22939629]; NDUFS1 (BioGRID) [PMID 32877691]; NDUFS2 (BioGRID) [PMID 32877691]; NDUFS3 (BioGRID) [PMID 22939629, 32877691]; NDUFS4 (BioGRID) [PMID 32877691]; NDUFS5 (BioGRID) [PMID 32877691]; NDUFS6 (BioGRID) [PMID 32877691]; NDUFS7 (BioGRID) [PMID 32877691]; NDUFS8 (BioGRID) [PMID 22939629, 32877691]; NDUFV1 (BioGRID) [PMID 32877691]; NDUFV2 (BioGRID) [PMID 22939629, 32877691]; NDUFV3 (BioGRID) [PMID 32877691]; NEFL (BioGRID) [PMID 32877691]; NIPSNAP1 (BioGRID) [PMID 32877691]; NME4 (BioGRID) [PMID 32877691]; NMNAT2 (BioGRID) [PMID 33961781]; NNT (BioGRID) [PMID 32877691]; NUDT19 (BioGRID) [PMID 32877691]; NXF1 (BioGRID) [PMID 22658674]; OBSCN (BioGRID) [PMID 33961781].
SURF1 interacts with OCIAD1 (BioGRID) [PMID 32877691]; OGDH (BioGRID) [PMID 32877691]; OXA1L (BioGRID) [PMID 32877691]; PAM16 (BioGRID) [PMID 32877691]; PCLO (BioGRID) [PMID 32877691]; PDE12 (BioGRID) [PMID 32877691]; PDPR (BioGRID) [PMID 32877691]; PHB1 (BioGRID) [PMID 32877691]; PHB2 (BioGRID) [PMID 32877691]; PNPLA8 (BioGRID) [PMID 32877691]; PPIF (BioGRID) [PMID 32877691]; PTAR1 (BioGRID) [PMID 32877691]; PTCD3 (BioGRID) [PMID 32877691]; PTGES3 (IntAct/BioGRID) [PMID 21988832]; PTPMT1 (BioGRID) [PMID 32877691]; PYCR1 (BioGRID) [PMID 32877691]; PYCR2 (BioGRID) [PMID 32877691]; RAMP3 (BioGRID) [PMID 33961781]; RDH13 (IntAct) [PMID 23260140]; SAMM50 (BioGRID) [PMID 22939629, 32877691]; SCO1 (BioGRID) [PMID 32877691]; SDHA (BioGRID) [PMID 32877691]; SFXN3 (BioGRID) [PMID 22939629]; SHMT2 (BioGRID) [PMID 32877691]; SLC22A4 (BioGRID) [PMID 33961781].
SURF1 interacts with SLC25A4 (BioGRID) [PMID 32877691]; SLC25A40 (BioGRID) [PMID 32877691]; SLC25A5 (IntAct) [PMID 23260140]; SLC25A6 (IntAct) [PMID 23260140]; SLC30A9 (BioGRID) [PMID 32877691]; SMIM20 (IntAct) [PMID 23260140]; SRSF5 (BioGRID) [PMID 22939629]; STOML2 (BioGRID) [PMID 32877691]; SYP (BioGRID) [PMID 33961781]; TACO1 (BioGRID) [PMID 32877691]; TIMM13 (BioGRID) [PMID 32877691]; TIMM21 (IntAct) [PMID 23260140]; TIMM44 (BioGRID) [PMID 32877691]; TIMMDC1 (BioGRID) [PMID 32877691]; TMEM223 (IntAct) [PMID 23260140]; TMPRSS11B (BioGRID) [PMID 33961781]; TNFSF8 (BioGRID) [PMID 33961781]; TRIM67 (BioGRID) [PMID 36215168]; TUBA1C (BioGRID) [PMID 33961781]; TUBA4A (BioGRID) [PMID 33961781]; TUBB6 (BioGRID) [PMID 33961781]; UQCRC1 (BioGRID) [PMID 22939629]; USP30 (BioGRID) [PMID 32877691]; VARS2 (BioGRID) [PMID 32877691]; YME1L1 (BioGRID) [PMID 32877691].
SURF1 is in a complex with CMC1 (CORUM) [PMID 23260140]; COA1 (CORUM) [PMID 23260140]; COA3 (CORUM) [PMID 23260140]; COX14 (CORUM) [PMID 23260140]; COX15 (CORUM) [PMID 23260140]; COX16 (CORUM) [PMID 23260140]; COX4I1 (CORUM) [PMID 23260140]; COX5A (CORUM) [PMID 23260140]; COX6C (CORUM) [PMID 23260140]; MT-CO1 (CORUM) [PMID 23260140]; MT-CO2 (CORUM) [PMID 23260140]; MT-CO3 (CORUM) [PMID 23260140]; TIMM21 (CORUM) [PMID 23260140].